Pathway: ibuprofen pharmacodynamics pathway
Species: Homo sapiens
Database: Rat Genome Database Pathway Ontology annotations
Description: The pathway of ibuprofen-target interaction and of the biochemical or physiological responses to drug. Ibuprofen is an inhibitor of cyclooxygenase enzymes used in the treatment of pain and inflammation. Genetic variations can cause differences in the response of the organism to the drug.
Identifier: PW:0001470
Parent terms: is a ibuprofen drug pathway
Evidence codes: EXP inferred from experiment

Genes annotated directly: EXP from SMPDB (50):
PRXL2B UGT2B7 CYP4A11 CBR1 EPHX2 PTGDS LTA4H ALOX15B SLC22A6 CYP2C19 CYP2C8 ALOX5 DNAJB11 HSPA5 CYP4F2 PTGES UGT2B4 ALOX15 CYP2B6 CYP2U1 GPX1 PLA2G4B PDIA4 SLC22A8 AKR1C3
PTGS1 CYP2C9 UGT1A1 ALOX12B HSP90B1 PTGS2 CYP4F8 UGT1A10 PTGIS CYP3A4 PDIA6 SDF2L1 PDIA2 CYP2E1 LTC4S ALOX12 HYOU1 UGT1A9 CYP4F3 ERP29 PPIB GGT1 TBXAS1 UGT1A3 CYP2J2
